Organism: Homo sapiens
Source: Rat Genome Database disease ontology annotations
Evidence codes: IAGP association of genotype and phenotype

Genes annotated directly (1):
- POFUT1 (protein O-fucosyltransferase 1): IAGP from ClinVar; IAGP from OMIM; IAGP from ClinVar PMID:25157627; 4 more

Disease: Dowling-Degos Disease 2
Identifier: DOID:9006393
Synonyms: DDD2; POFUT1-related condition
Parent terms: is a Dowling-Degos disease
